non-motile cilium assembly (GO:1905515)
Mus musculus, miEAA, GO Annotations indirect mature

microRNAs (94):
- mmu-miR-504-5p
- mmu-miR-34b-5p
- mmu-miR-3474
- mmu-miR-153-3p
- mmu-miR-1931
- mmu-miR-17-5p
- mmu-miR-34a-5p
- mmu-miR-804
- mmu-miR-129-1-3p
- mmu-miR-9-5p
- mmu-miR-5135
- mmu-miR-30e-5p
- mmu-miR-679-3p
- mmu-miR-1930-5p
- mmu-miR-882
- mmu-miR-101a-3p
- mmu-miR-3059-5p
- mmu-miR-547-3p
- mmu-miR-1950
- mmu-miR-686
- mmu-miR-34c-5p
- mmu-miR-362-3p
- mmu-miR-144-3p
- mmu-miR-5107-5p
- mmu-miR-669c-3p
- mmu-miR-186-5p
- mmu-miR-449a-5p
- mmu-miR-370-3p
- mmu-let-7b-5p
- mmu-miR-1896
- mmu-miR-129-2-3p
- mmu-miR-1946a
- mmu-miR-466i-3p
- mmu-miR-875-5p
- mmu-miR-509-5p
- mmu-miR-449b
- mmu-miR-139-5p
- mmu-miR-19b-3p
- mmu-miR-541-5p
- mmu-miR-488-3p
- mmu-miR-582-5p
- mmu-miR-290a-5p
- mmu-miR-185-5p
- mmu-miR-129-5p
- mmu-miR-224-5p
- mmu-miR-471-3p
- mmu-miR-1943-5p
- mmu-miR-181a-5p
- mmu-miR-339-5p
- mmu-miR-10a-5p
- mmu-miR-466f-3p
- mmu-miR-448-5p
- mmu-miR-3089-5p
- mmu-miR-149-5p
- mmu-miR-335-3p
- mmu-miR-1955-5p
- mmu-miR-298-5p
- mmu-miR-1306-5p
- mmu-miR-223-3p
- mmu-miR-425-5p
- mmu-miR-10b-5p
- mmu-miR-449c-5p
- mmu-miR-340-5p
- mmu-miR-706
- mmu-miR-212-5p
- mmu-miR-101b-3p
- mmu-miR-467f
- mmu-miR-466q
- mmu-miR-3090-3p
- mmu-miR-1946b
- mmu-miR-3473a
- mmu-miR-374c-5p
- mmu-miR-324-3p
- mmu-miR-26a-5p
- mmu-miR-363-5p
- mmu-miR-1195
- mmu-miR-1955-3p
- mmu-miR-329-3p
- mmu-miR-665-3p
- mmu-miR-669m-3p
- mmu-miR-709
- mmu-miR-15a-5p
- mmu-miR-292a-5p
- mmu-miR-337-3p
- mmu-miR-546
- mmu-miR-470-5p
- mmu-miR-136-5p
- mmu-miR-7b-5p
- mmu-miR-376c-3p
- mmu-miR-125b-2-3p
- mmu-miR-691
- mmu-miR-124-3p
- mmu-miR-362-5p
- mmu-miR-1199-5p
